# congenital cataract-severe neonatal hepatopathy-global developmental delay syndrome

Organism: Homo sapiens
Source: GenCC gene-disease validity submissions

Genes (1):
- CYP51A1 (cytochrome P450 family 51 subfamily A member 1): supportive (autosomal recessive, Orphanet) PMID:27878435

Identifier: MONDO:0033853
